Organism: Homo sapiens
Source: TFLink, small-scale evidence

Targets (14):
- TLR4 (toll like receptor 4): inferred by curator [TRRUST]; PMID 29087512, 10734131
- CYBB (cytochrome b-245 beta chain): electrophoretic mobility shift assay, inferred by curator [HTRI, TRRUST]; PMID 9593745, 29087512, 22900683
- CIITA (class II major histocompatibility complex transactivator): inferred by curator [FANTOM4_via_DoRothEA]; PMID 11777970, 20211142
- CD68 (CD68 molecule): inferred by curator [TRRUST]; PMID 29087512, 12676954
- DAB2 (DAB adaptor protein 2): inferred by curator [FANTOM4_via_DoRothEA]; PMID 11823414, 20211142
- NCF2 (neutrophil cytosolic factor 2): inferred by curator [TRRUST]; PMID 29087512, 10570299
- TLR3 (toll like receptor 3): inferred by curator [TRRUST]; PMID 21220691, 29087512
- GAS2 (growth arrest specific 2): inferred by curator [TRRUST]; PMID 29087512, 20679491
- CFLAR (CASP8 and FADD like apoptosis regulator): inferred by curator [TRRUST]; PMID 29087512, 19155307
- IL12A (interleukin 12A): inferred by curator [KEGG_via_DoRothEA, TRRUST]; PMID 16622221, 29087512, 27899662
- IL1B (interleukin 1 beta): inferred by curator [TRRUST]; PMID 17386941, 29087512
- IL10 (interleukin 10): inferred by curator [TRRUST]; PMID 20709027, 29087512
- NF1 (neurofibromin 1): inferred by curator [TRRUST]; PMID 15371411, 29087512
- IGF1 (insulin like growth factor 1): electrophoretic mobility shift assay, inferred by curator [HTRI]; PMID 19103645, 22900683

Transcription factor: IRF8 (interferon regulatory factor 8)
